Organism: Rattus norvegicus
Source: Gene Ontology annotations
Aspect: biological process
Evidence codes: ISO sequence orthology

Genes annotated directly (1):
- Foxp2 (forkhead box P2): involved in, ISO

GO term: caudate nucleus development
The progression of the caudate nucleus over time from its initial formation until its mature state. The caudate nucleus is the C-shaped structures of the striatum containing input neurons involved with control of voluntary movement in the brain.
Identifier: GO:0021757
Parent terms: is a neural nucleus development; part of striatum development
